Organism: Homo sapiens
Source: Orphanet rare diseases and associated genes

Associated genes (1):
- IDUA (alpha-L-iduronidase): disease-causing germline mutation(s), PMID:8680403

Disease: Hurler-Scheie syndrome
Hurler-Scheie syndrome is the intermediate form of mucopolysaccharidosis type 1 (MPS1) between the two extremes Hurler syndrome and Scheie syndrome; it is a rare lysosomal storage disease, characterized by skeletal deformities and a delay in motor development.
Identifier: ORPHA:93476
Parent terms: is a Lysosomal disease with hypertrophic cardiomyopathy; is a Mucopolysaccharidosis type 1
